Organism: Homo sapiens
Source: DGIdb

Targets (11):
- FGFR3 (fibroblast growth factor receptor 3): inhibitor; ChEMBL, JAX-CKB, PharmGKB
- KDR (kinase insert domain receptor): inhibitor; ChEMBL, GuideToPharmacology, MyCancerGenome, PharmGKB, TALC, TTD
- FLT4 (fms related receptor tyrosine kinase 4): inhibitor; ChEMBL
- FGFR2 (fibroblast growth factor receptor 2): inhibitor; ChEMBL, JAX-CKB, PharmGKB, TALC
- FLT1 (fms related receptor tyrosine kinase 1): inhibitor; ChEMBL, GuideToPharmacology
- FGFR1OP2 (FGFR1 oncogene partner 2): PharmGKB
- FGFR3P1 (fibroblast growth factor receptor 3 pseudogene 1): PharmGKB
- CEP43 (centrosomal protein 43): PharmGKB
- FGFR1 (fibroblast growth factor receptor 1): inhibitor; ChEMBL, GuideToPharmacology, JAX-CKB, PharmGKB
- FGFRL1 (fibroblast growth factor receptor like 1): PharmGKB
- FGFR4 (fibroblast growth factor receptor 4): inhibitor; ChEMBL, PharmGKB

Compound: BRIVANIB
